Organism: Homo sapiens
Source: Harmonizome dataset HMDB Metabolites of Enzymes
Set type: metabolite
Association: protein-metabolite associations by manual literature curation
Measurement: association by literature curation

Genes (120):
RAPGEF2, CDS2, STAC2, SGMS2, PLCZ1, PLCB4, DGKD, PNPLA3, DGKZ, PITPNM1, ARHGEF2, TRPC7, CDC42BPG, PLPP1, DAGLB, PGS1, PRKD2, PLCB3, AGK, PLCD3, PRKD1, GMIP, DGAT1, PLPP2, MOGAT2,
AWAT1, CHPT1, TRPC3, MOGAT1, RASGRP3, TRPC6, RASGRP2, LIPG, PRKCE, PLEKHM1, PNLIPRP1, PCYT1A, CHN2, DGAT2, GAL3ST1, DGKG, CDIPT, PNPLA4, DGKQ, PLCB2, VAV1, PRKCZ, PDZD8, STAC3, PNPLA2,
PNLIPRP3, CEL, DGKK, ROCK2, PLCG2, DAGLA, LPL, PNLIPRP2, PLCE1, CDC42BPB, MYO9B, RASSF5, STAC, RACGAP1, TNS2, KSR2, ARHGAP45, PRKCD, DGKH, ARHGEF28, UNC13C, RAF1, PRKCH, PNLIP, MYO9A,
AKAP13, ROCK1, ARAF, CIT, PLCB1, CDS1, RASSF1, UNC13B, PLEKHM1P1, PLEKHM3, DGKA, CHN1, PRKCB, BRAF, PLCH2, PLCD1, DGAT2L6, AWAT2, PLCD4, DGKE, PLCH1, PLPP3, KSR1, SNTG1, LIPF,
UNC13A, PLCG1, PRKCI, DGKI, PRKCQ, DGKB, DEF8, LIPE, CDC42BPA, PRKCG, PRKD3, PRKCA, VAV3, RASGRP4, ARHGAP29, SGMS1, VAV2, RASGRP1, MOGAT3, LIPC

Gene list: DG(22:6(4Z,7Z,10Z,13Z,16Z,19Z)/18:3(6Z,9Z,12Z)/0:0)
Link: http://www.hmdb.ca/metabolites/HMDB07771
